ABCC5-AS1
Homo sapiens, Enrichr library lncHUB lncRNA Co-Expression

Set type: genes whose expression correlates most with the named gene across public RNA-seq samples
Resource: https://amp.pharm.mssm.edu/lnchub/

Genes (100):
TAS2R50, LCOR, LNPEP, CD160, KCNRG, OR4K2, CCDC39, SPDYE1, TYW5, INTS6, TAS2R13, SENP5, USF3, WDR74, DGKH, FAM221B, GDAP2, POU2F1, UBXN7, OR1B1, TAS2R19, DEFB118, ZNF460, ANKRD36, OR2B2,
SLC35G3, CYLC2, GCNT7, INO80D, CCDC144A, SPDYE5, SHOC2, ADAM20, SPATA3, ARID2, GOLGA8F, RC3H1, GARIN6, BDP1, ANKRD36B, ZNF587B, NSUN3, HAPSTR1, GOLGA6B, SPDYE16, NUFIP2, RBM12B, MAK, TAS2R30, BRWD1,
TAAR5, GPR52, VPS8, ZNF484, GOLGA6C, OR9Q1, ATXN3, SLC35G4, TEX54, ABCC5, PHC3, ZBTB37, SPMIP2, ZNF91, MAP3K2, ACAP2, TMEM225, LIN7C, OCLM, POU5F2, CST8, TAS2R46, ANKRD61, ZNF207, PLEKHA3,
PRSS37, AFG2A, ZNF814, SMG1, OR2B3, ALMS1, NFILZ, VMP1, SLC35G5, SAMD12, NEBL, ATAD2B, DAOA, GOLGA6D, TVP23C, REL, SLC19A4P, VPS13B, UBE3D, OR5W2, PROP1, ZNF280C, UBN2, XRN1, ZNF26
